# autosomal dominant intellectual developmental disorder 48

Organism: Homo sapiens
Source: Rat Genome Database disease ontology annotations
Evidence codes: IAGP association of genotype and phenotype

An autosomal dominant intellectual developmental disorder that has material basis in heterozygous mutation in the RAC1 gene on chromosome 7p22.

Genes annotated directly (2):
- RARB (retinoic acid receptor beta): IAGP from ClinVar PMID:14973393
- RAC1 (Rac family small GTPase 1): IAGP from ClinVar; IAGP from OMIM; IAGP from ClinVar PMID:25741868; 1 more

Identifier: DOID:0080235
Synonyms: autosomal dominant mental retardation 48; INTELLECTUAL DISABILITY, AUTOSOMAL DOMINANT 48; MRD48; RAC1-RELATED CONDITION
Parent terms: is a autosomal dominant intellectual developmental disorder
